HEAT SHOCK PROTEIN COMPLEX
Homo sapiens, Enrichr library CM4AI U2OS Protein Localization Assemblies

Set type: subunits of a protein complex or assembly
Resource: https://cm4ai.org/

Genes (9):
UBAP2, HSPA4, BAG3, EDRF1, SNUPN, STIP1, HSPH1, HSPBP1, DNAJB4
